Organism: Homo sapiens
Source: GeneSigDB
Tissue: Stem Cell
Study organism: Human
Platform: affy_HG-U95Av2
Source paper: PMID 16191192, Table21

Genes (66):
AQP3, BCL3, BID, BIRC2, CCL20, CCN2, CD83, CFB, CHRNB4, CLEC11A, CXCL1, CXCL2, CXCL3, CXCL8, CYB5A, DLX2, DUSP4, ECE1, EFNA1, F2RL1, FST, GCH1, GFPT2, HBE1, HES1,
HLA-DMB, ICAM1, IFI35, IFNGR2, IL27RA, IL32, IL6, IRF1, ITGB5, KCNG1, KLRC2, KLRC3, LGR5, MVP, NFKB1, NFKB2, NFKBIA, NFKBIE, OLFML2A, PLAU, PPP1R3C, PSMB9, PTGES, PTGS2, REL,
RELB, SDC4, SLC7A2, SOD2, TAGLN, TAP1, TAPBP, TIMP2, TNF, TNFAIP2, TNFAIP3, TNIP1, TRAF1, TRAF2, TRAF3, TRIM16

Signature: StemCell_Tian05_68genes
Table 2: Functional classification of NF-?B-dependent genes.
